# Golgi vesicle budding

Organism: Homo sapiens
Source: Gene Ontology annotations
Aspect: biological process
Evidence codes: IBA biological aspect of ancestor; IEA electronic annotation; IMP mutant phenotype

The evagination of the Golgi membrane, resulting in formation of a vesicle.

Genes annotated directly (4):
- GOLPH3L (golgi phosphoprotein 3 like): involved in, IBA
- MYO18A (myosin XVIIIA): involved in, IMP PMID:19837035
- PRKCI (protein kinase C iota): involved in, IEA
- GOLPH3 (golgi phosphoprotein 3): involved in, IMP PMID:19837035; IBA

Further genes annotated to more specific terms (6):
ARFGAP2, ARFGAP3, GBF1, TMED10, TMED2, TMED9

Identifier: GO:0048194
Synonyms: Golgi-derived vesicle budding
Parent terms: is a vesicle budding from membrane; part of Golgi vesicle transport
Child terms with annotated genes: Golgi transport vesicle coating (6)
